Paucity of anterior horn motor neurons
Homo sapiens, Human Phenotype Ontology gene annotations

Identifier: HP:0007277
Parent terms: is a Abnormal motor neuron morphology

Genes with this phenotype in their diseases (1):
- GLE1 (GLE1 RNA export mediator): lethal arthrogryposis-anterior horn cell disease syndrome (OMIM:611890); lethal congenital contracture syndrome 1 (OMIM:253310)
